regulation of glucose metabolic process
Homo sapiens, Gene Ontology annotations

Any process that modulates the rate, frequency or extent of glucose metabolism. Glucose metabolic processes are the chemical reactions and pathways involving glucose, the aldohexose gluco-hexose.

Identifier: GO:0010906
Synonyms: regulation of glucose metabolism
Parent terms: is a regulation of carbohydrate metabolic process; is a regulation of small molecule metabolic process
Regulates: regulates glucose metabolic process
Child terms with annotated genes: regulation of gluconeogenesis (45); positive regulation of glucose metabolic process (41)
Aspect: biological process
Evidence codes: IBA biological aspect of ancestor; IDA direct assay; IEA electronic annotation; IGI genetic interaction; IMP mutant phenotype; ISS sequence or structural similarity; TAS traceable author statement

Genes annotated directly (11):
- ADIPOQ (adiponectin, C1Q and collagen domain containing): involved in, IDA PMID:17327472
- BCKDK (branched chain keto acid dehydrogenase kinase): involved in, IBA
- FOXK1 (forkhead box K1): involved in, IDA PMID:29861159; IDA PMID:30700909
- GNB3 (G protein subunit beta 3): involved in, IGI with UniProtKB:Q61011 PMID:29206867
- MLYCD (malonyl-CoA decarboxylase): involved in, IMP PMID:18314420; IEA
- PDK1 (pyruvate dehydrogenase kinase 1): involved in, IMP PMID:18541534; IBA
- PDK2 (pyruvate dehydrogenase kinase 2): involved in, ISS; IBA; IEA
- PDK3 (pyruvate dehydrogenase kinase 3): involved in, IMP PMID:22865452; IBA
- PDK4 (pyruvate dehydrogenase kinase 4): involved in, IBA; IEA
- PRKN (parkin RBR E3 ubiquitin protein ligase): involved in, TAS PMID:23626584
- RORC (RAR related orphan receptor C): involved in, ISS

Genes annotated directly: involved in, ISS; IEA (5):
ZFP92 RORA SIRT1 FOXK2 ADIPOR1

Genes annotated directly: involved in, IEA (4):
ACACB INSR NCOA2 TFF3

Further genes annotated to more specific terms (61):
IRS2, C1QTNF12, CLK2, SORBS1, INS, GCK, ADCY10, SIRT6, IGF2, PHKG2, DYRK2, ARPP19, ZNF692, PPP1R3B, SIRT7, ACADM, SDHAF3, PTPN2, AKT1, PHKA1, NNMT, EP300, PGP, KAT2A, MTCL2,
PRKAG2, SELENOS, SIK1, MST1, DGAT2, EPM2AIP1, CREB1, GCG, OGT, PPP1CA, MIR103A1, IRS1, USP7, PRKAG3, FBP1, IGF1, GPLD1, TCF7L2, PPARGC1A, DGKQ, PTH, CTDSPL2, NR0B1, MIR107, AKT2,
PPP1R3E, C1QTNF3, SLC45A3, DDB1, FOXO1, ERFE, PRKAG1, PRKACA, CRY1, PMAIP1, GNMT
